tRNA-dihydrouridine17 synthase activity
Bos taurus, Gene Ontology annotations

Catalysis of the reaction: a 5,6-dihydrouracil17 in tRNA + NAD(P) = H+ + a uracil17 in tRNA + NAD(P)H.

Identifier: GO:0102263
Parent terms: is a tRNA dihydrouridine synthase activity
Aspect: molecular function
Evidence codes: IEA electronic annotation

Genes annotated directly (1):
- DUS1L (dihydrouridine synthase 1 like): enables, IEA
